microRNA set: SS18
Species: Homo sapiens
Database: miEAA, miRTarBase mature

microRNAs (35):
hsa-miR-6074 hsa-miR-362-3p hsa-miR-222-3p hsa-miR-4284 hsa-miR-7977 hsa-miR-603 hsa-miR-140-3p hsa-miR-4493 hsa-miR-3202 hsa-miR-197-3p hsa-miR-6841-3p hsa-miR-448 hsa-miR-485-3p hsa-miR-539-3p hsa-miR-142-3p hsa-miR-6079 hsa-miR-4803 hsa-miR-4533 hsa-miR-494-3p hsa-miR-383-3p hsa-miR-153-3p hsa-miR-329-3p hsa-miR-215-5p hsa-miR-8485 hsa-miR-564
hsa-miR-192-5p hsa-miR-218-5p hsa-miR-4639-3p hsa-miR-3622a-5p hsa-miR-331-3p hsa-miR-7110-3p hsa-miR-24-3p hsa-miR-6873-3p hsa-miR-3941 hsa-miR-6817-3p
